Organism: Rattus norvegicus
Source: miRDB v6.0
Method: targets predicted by MirTarget, scored from 50 to 100; a score above 80 is most likely real

Predicted targets, score 80 to 90 (37):
Clk2, Zwint, Psmf1, Tfap2a, Imp3, Dll4, Olr1, Tmem242, Tspan2, Plxnb3, Fsd2, St3gal6, Rpusd4, Bdh1, Nfat5, Tmem178b, Ube2d3, Klhl38, Zfp384, Bcl2l14, Gabra1, Sla, Oaz2, Mef2a, Pidd1,
Kcne2, Gcc2, Acsl1, Rsph6a, Gtsf1, Slit2, Klf4, Ctdspl, Selenot, Zfp445, St8sia3, Rpe

Predicted targets, score 90 to 100 (13):
Alg12 Bicral Clec7a Grip1 Hmcn1 Ing2 Lyz2 Pcsk5 Pex13 Rpap1 Slc28a2 Usp39 Zfp148

Transcript models since retired from RefSeq, score 80 or more (1):
- NM_001128494

microRNA: rno-miR-26b-3p
